microRNA set: antioxidant activity (GO:0016209)
Species: Mus musculus
Database: miEAA, GO Annotations indirect mature

microRNAs (16):
- mmu-miR-20a-5p
- mmu-miR-669f-3p
- mmu-miR-466k
- mmu-miR-466d-5p
- mmu-let-7b-5p
- mmu-miR-17-5p
- mmu-miR-466i-5p
- mmu-miR-26a-5p
- mmu-miR-574-5p
- mmu-miR-1912-3p
- mmu-miR-425-5p
- mmu-miR-466l-5p
- mmu-miR-466l-3p
- mmu-miR-30e-5p
- mmu-miR-15a-5p
- mmu-miR-155-5p
